Set: PMC4022506-pone.0096612.s003.xlsx-BRAF Gene set-Unnamed 3 BRAF
Species: Homo sapiens
Database: Enrichr library Rummagene kinases
Study: PMC4022506
Set type: gene sets mined from supplementary tables of open-access papers
Resource: https://rummagene.com/

Genes (23):
- CD44 (CD44 molecule (IN blood group))
- COL1A1 (collagen type I alpha 1 chain)
- COL1A2 (collagen type I alpha 2 chain)
- COL6A1 (collagen type VI alpha 1 chain)
- DES (desmin)
- DSC2 (desmocollin 2)
- DSG1 (desmoglein 1)
- GJB2 (gap junction protein beta 2)
- GP1BB (glycoprotein Ib platelet subunit beta)
- ITGA2 (integrin subunit alpha 2)
- ITGA6 (integrin subunit alpha 6)
- ITGB1 (integrin subunit beta 1)
- ITGB4 (integrin subunit beta 4)
- KRT1 (keratin 1)
- KRT13 (keratin 13)
- KRT5 (keratin 5)
- LAMB1 (laminin subunit beta 1)
- LAMC1 (laminin subunit gamma 1)
- SPP1 (secreted phosphoprotein 1)
- THBS1 (thrombospondin 1)
- THBS2 (thrombospondin 2)
- TNC (tenascin C)
- VIM (vimentin)
